Factor: Jund (jun D proto-oncogene, AP-1 transcription factor subunit)
Species: Mus musculus
Database: ChIP-Atlas target genes
Method: ChIP-seq peaks within 1 kb of the transcription start site, averaged over public experiments; at most 1,000 genes are listed

Genes ranked by mean peak score (1000):
Wdfy2, Emp3, Usp38, Creb5, Rbm25, Slc25a45, Stk40, Kbtbd7, Ippk, Spag9, Nme1, Ticam1, Lmna, Sun1, S100a3, Ndufa5, Asb15, Atg5, Rtn4, Nt5dc3, Flvcr2, Dhrs9, Paip2b, Cacul1, Ubxn4,
Trib1, Sap30bp, Recql5, Bbs12, Ppp1r11, Tgfbr2, Cetn4, Srxn1, Pvr, Fbxo4, Stmp1, Tiprl, Cfap126, Tnfaip3, Pccb, Wdr36, Mideas, Asl, Enthd1, Rapgef3, Sh3bp4, Wasf2, BC049762, Agpat4, Clcn3,
Myl12a, Pip5kl1, Tbata, Snx27, Ist1, Mast2, Dynlt2a2, Dynlt2a3, Adgrg1, Isy1, Stat3, Ptp4a1, Nf1, Fosl2, Slc17a8, Ncapg2, Tcte3, Cmpk1, Ddit3, Socs5, Ermardl1, Zfp91, Lpxn, Vim, Arhgap18,
Emp1, Ermardl2, Opa3, Bbs5, Plec, Slc39a1, Pcgf5, Heca, Zkscan1, Zswim1, Med15, Pdcl3, Lrp8, Rpl26, Abcb8, Acadvl, Chmp4b, Mrpl16, Rmc1, Psmb2, Zfand2a, Zfp869, Asmt, Zfp948, Oasl1,
Capg, Uckl1, Srp19, Paxx, Ric8b, Glrx, Ermard, Eif3j2, Eif3j1, Klhl21, Rnf44, Lrrc8b, Nars1, Shisa5, Clu, Erap1, Micall1, Rccd1, Serpinb8, Ppan, Slc35e4, Smim3, H1f8, Usp36, Osgin1,
Cela1, Zfp790, Prnp, Prn, Tyw1, Sbds, Pik3ca, Qars1, Cycs, Capns1, Ttc39a, Smim14, Ifi204, Zfp248, Nop58, Eif4e, Tnpo1, Ccdc15, Upp1, Slc35a4, Apbb3, Csf2ra, Jund, H3f3b, Epb41l1,
Klhl9, Ubd, Cnih4, Akt3, Dipk1a, Spsb3, Nubp2, Zfp426, Cdt1, Rcan1, Bach1, Gm4861, Rhoj, Fam107b, Cic, Tbce, Dapk3, Slc39a13, Isg20, Gm10509, Wdr45, Ppp2ca, Tagln2, Lgals8, Rab30,
Rhoq, Lsp1, Mrm1, Prr5l, Tmem65, Tet3, Ppp1r15b, Oxnad1, Dph3, Shld2, Glud1, Ifi211, Cd151, Camta1, Bag3, Tnfaip6, Maff, Gigyf2, Pbdc1, Rangap1, Lrp1, Blcap, Zscan20, Dhx16, Tank,
Adcy7, Mdc1, Txnl4b, Dhx38, Ywhah, Otos, Braf, Sertad1, Nacc2, Gbp3, Mapre2, Galnt11, Rin1, Sbno2, Nudt18, Brd2, Crem, Lmbrd1, Cops8, Cytip, Map3k4, Mtmr4, S100a10, Aox1, Sgta,
Gpat3, Arl14ep, Midn, Rela, Rps29, Hscb, Chek2, Tpbg, Mpp4, Nr1d1, Atosb, Ap1g1, Dpy19l4, Smg5, Actr1b, Mxd1, Sfr1, Cdip1, Ezr, Gtpbp8, Med28, Jmjd1c, Rrp9, Parp3, Zfp593,
Trmt2a, Ranbp1, Ddi2, Snapc5, Or51ab3, Bsdc1, Polr2m, Myl6b, Ifrd1, Naa35, Nek6, Jun, Tubb6, Tecpr2, Cinp, Zfp335, Ufl1, Opn3, Cav2, Zgrf1, Larp7, Prdx1, Dhrs7b, Hjurp, A730008H23Rik,
Zfp619, Smim7, Gtf2h4, N4bp1, Kxd1, Fam110a, Ubald1, Timm13, Elf1, Ing4, Atp5mc1, St7, Ipo5, Zfp959, Sugt1, Cln3, Pla2g2e, Rpp38, Ppp1r15a, Plekha4, Rpl22, Apobr, Zswim7, Ttc19, Zfp446,
Tmem183a, Polr1has, Polr1h, Cyfip1, Tmem43, Cfap46, Riok2, Prss22, Plekhn1, Ap2a1, Tomm20, Dnajb6, Hic1, Ppp2r5b, Vps4b, Pop5, Nlrx1, Tmem41b, Leng8, Mrtfa, Atf6, Ttc1, Tnfrsf1b, Tmcc3, Gm13286,
Rad23a, Neu1, P2rx6, Lrrc74b, Prmt9, Chchd4, Actn4, Anxa2, Tinf2, Nfat5, Ubb, Slc12a4, Azin1, Sspn, Sertad2, Shc3, Rbm39, Or10aa1, Gjc2, Dusp8, Map7d1, Zbtb21, Gtf2a1, Ascc3, Ankrd40,
Trmt5, Slc38a6, Ca13, Spty2d1, H4c1, Cxcl10, Fdxacb1, Cfap68, Ctla2b, Gstp1, Pcmtd1, Hps6, Ypel5, Ptpre, Taco1, P2ry14, Prcd, Glg1, Cfap96, Atp5f1d, Wwox, Sgms1, Xbp1, Zfp983, Fn3krp,
Galk2, Cops2, Lamc1, Zfp945, Unk, Hrh1, Ppp2r2d, Mapk1ip1, Srebf1, Rc3h1, Polr2a, Pdcd7, Pdzd9, H3c1, Zscan21, Cltc, Pdap1, Bud31, Ctnnbip1, Dhcr7, Myl6, Septin9, Dclk1, Osgepl1, Zwint,
Zscan22, Cd1d1, Yars1, S100pbp, Vdr, Ecm1, Csde1, Sult2b1, Ahi1, Atp5mj, Ypel4, Styxl1, Mdh2, Mrpl34, Il6, Ccni, 2010109A12Rik, Ssh2, Dusp3, Arih1, Borcs6, H4c3, Ap2a2, Eef1a1, Pafah2,
Emc7, Ccnl1, Palld, Dph5, Zfp868, Crk, H4c14, Iba57, Xpo7, Ufsp2, Apol7a, Sdhc, Mpz, Ube2h, Sfxn3, Syt11, Runx1, Lrrfip2, Bcas2, Cep120, Tm9sf4, Elp5, Ctdnep1, Vash2, Als2,
Klhl12, Zc3hav1, Sgms2, Ctnna1, Zfp219, Crebzf, Btg2, Dctn2, Snrpa, BC024978, A130010J15Rik, Retsat, Elmod3, Coq10b, Septin7, Nolc1, Ahcyl2, Shc1, Tpm2, Ubald2, Smarca2, Tspan4, Wdr37, Alkbh3, Zyx,
Dab2ip, Ttll9, Gpr3, Fblim1, Phldb1, Bcl2l13, Furin, Arl6ip5, Rffl, Qtman, Homer1, Sil1, Abhd8, Mterf1a, Tnrc6b, Mterf1b, Zfp511, Tubgcp2, Hivep1, Ubn2, Gba1, Slc30a5, Pex11g, Ptprn, Daam1,
Uvssa, BC048403, Spata13, Pot1a, Slfn2, Mknk2, Lrrc59, Gpr35, Cwf19l2, Slc45a3, Scyl2, Btg3, Ndufa10, Tctn3, Entpd1, Coq8b, Tesk1, Tfe3, Eps8, Lin37, Atosa, Clcn4, Ing3, Btbd19, Krt86,
Cdk15, Babam2, Pnpla3, Nup42, Rpl27, Xaf1, Stard3nl, Slc38a1, Bltp3b, Dgat1, Tcf12, Dnajc12, Tbc1d23, Fxyd5, Rbks, F8a, Spaca9, Rrp1, Ubqln1, Rps9, Elp1, Abitram, Itih1, D16Ertd472e, Synj2,
Birc2, Parp2, Rap2a, Got2, Stx11, Def8, Vps37b, Dnmt1, Dtx4, Atp8b4, Fam227b, Dtwd1, Sipa1l1, Naf1, Mical1, Clpb, Tpp2, Dynlt4, Slc35f5, Senp2, Tmem39a, Klf4, Brd4, Abhd11, Nmnat3,
Il1r1, Rhog, Kmt2e, Atxn7l1, Stxbp3, Mars1, Ak8, Nop16, Higd2a, H2aj, Fzr1, Tuba1c, Ttpal, Ankmy1, Tead1, Xpot, Nktr, Ric8a, Bet1l, F11r, Dusp14, Ranbp2, Zfp954, Clcf1, Adnp2,
Gins3, Ptprf, Trim2, Sos2, Psmd1, Klf10, Mctp1, Eif5, Inpp5a, Mmp19, Katnal1, Patl1, Oser1, Rassf1, Slc49a4, Flrt3, Lrif1, Tars1, Gramd1b, Scaf1, D3Ertd751e, Prkn, Pacrg, Coq7, Diaph3,
Rara, Srebf2, Kifc5b, Slc17a5, Cdc42, Wdr13, Rab3gap2, Plaa, Ppm1a, Lpp, Psmd11, Zfyve27, Elmod2, Nars2, Clspn, Clp1, Hacl2, Slc3a2, Pak1, Hlcs, Arfgef3, Kcnab3, C3ar1, Ccdc107, Ice2,
Lpar2, Rab39b, Echdc3, Ctc1, Frat2, Flad1, Cwc25, Zdhhc12, Unkl, Hspa5, Tmem71, Dnmt3l, Tmem198, Chpf, Dynlt1b, Kctd11, Cox18, Rpl10a, Gtpbp4, Rabgef1, Glt8d2, Ipo4, Ptpn23, Cd14, Cenpu,
Mapre1, Ralgapb, Pcnx4, Dusp1, Tmem33, Id1, Tnfsf13b, Tmub2, Camk2d, Ppfia3, Matcap1, Rpl3, Erbb3, Pde4b, Anapc10, Abce1, Trex1, Mvk, Mmab, Slco2b1, Srsf2, Mfsd11, Iqcn, Abtb3, Kctd20,
Sphk2, Mafg, Mri1, Plat, Mrps23, Lancl2, Zfp119a, Hmgn1, Pex5, Csnk1g2, Vgll4, Ankrd55, Map9, Gspt1, Rsph3b, Esyt2, Tmem250, Rras, Cast, Hoxc10, Trim80, Slc9a9, Klra2, Rpl9, Lias,
Snrpc, Nop14, Grk4, Scfd1, Esyt1, Mien1, Afg1l, Herpud1, Arhgap11a, Postn, Gbp2, Casc3, Napa, Hspa4, Ptprs, Mpp7, Prkag3, Ilrun, Etnk2, Tex14, Nup54, Magoh, Letm2, Efcab14, Shcbp1,
Zfp874a, Phf11b, Il1rn, Tcta, Rhoa, Scn1b, Polr2b, Noa1, Ddx56, Isca1, Iqgap3, Tysnd1, Dusp10, 1700056E22Rik, Hspa8, Prc1, Tdg, Rpl18, Kifc1, Lgals3, Nlrp1b, Cnksr3, Aasdh, Rpp14, Htd2,
Pnkd, Aamp, Samd4b, Ralgds, Gmfg, Eif3d, Ints10, Zfpl1, Cdca5, Zfp367, Zfp523, Slc25a25, Neil1, Pdcd6, Ifit3b, Fcrlb, Arl11, Tmem198b, Lrrc8a, Ndel1, Pea15a, Il6ra, Blmh, Chek1, Ilf3,
Zfp809, Dusp16, Snu13, Adamtsl4, P2ry6, Churc1, Cbl, Dennd6b, Zcwpw1, Mepce, Amz2, Yif1b, Tmem161a, Ahnak2, Pcnx3, Map3k11, Zfp438, Cbx5, Wdr33, Stk25, Lhx6, Phlpp1, Garin1b, Naa80, Atg2a,
Fam180a, Becn1, Dtnb, Kcnab2, Utp25, Reep5, Hnrnpa1, Eno3, Txn1, Trmt44, Snrnp200, 1810024B03Rik, Tmco4, Tes, Ksr1, Stx5a, Tex54, Sorbs1, Zfp458, Ptk2, Cpd, Srrm2, Slc60a2b, Zfp687, Med23,
Lonp1, Catsperd, Dynlt1f, Dynlt1c, Denr, Ino80, Cdk4, Setd4, Pex39, Edc3, Klf11, Rbm27, Map3k6, Gamt, Tmem229b, Fam53c, Ccdc134, Vmp1, Myh10, Kif11, Slc37a4, Chordc1, Rack1, Nup133, Anxa7,
Jak2, Ttc16, Ptrh1, Slamf7, Pold3, Rps19, Irf5, Krr1, Havcr2, Nfkbie, Synpo, Stx3, Tnfaip1, Ift20, Timm22, Shc4, Knl1, Fem1b, Gpx1, M6pr, Zfyve19, Dnajc17, Cdk14, Krtap1-5, Sec22b,
Hif1a, Rpl13, Dhx33, Snx12, Cdc45, Ddx10, Taf2, Prkab1, Eprs1, Cxxc1, Fosl1, Gtf2e2, Kbtbd3, Aasdhppt, Picalm, Mcl1, Wdfy4, Itgb1, Tmx4, Gtf2f1, H4c8, Slc38a7, Cmss1, Thoc1, Rad18,
Atp8b2, Cdk11b, B230219D22Rik, Kdm3a, Borcs5, Tgif1, Rab5a, Ahcyl1, Tmcc2, Arhgdib, Fas, Uap1, Nol8, Cenpp, Nat10, Tox4, Rab2b, Exd1, Chp1, Ly6a, Gosr2, Zfp963, Dguok, Tns1, Rufy4,
Il15ra, Mcfd2, Pdcd6ip, Ralgapa1, Atf4, Hgf, Pcx, Zfp874b, Qtrt2, Mfsd12, Ccdc191, A630001G21Rik, Zfp607b, Olfm2, Eif6, Ctnnal1, Casp8ap2, Ssc5d, Scarb1, Tor4a, Vwa5a, Tfg, Sfrp4, Sft2d1, Ap5s1,
Crocc, Eps15, Ptpn22, Ctdp1, Cd44, Slc25a24, Ankrd13c, Slc31a1, Fkbp15, Cyth1, Capn2, Ndufa6, Atad1, Cstf3, Iars1, Atf3, Hinfp, Pcyt1a, Sdcbp, Wnt5b, Atp6v0e, Scg2, Psmb6, Tanc2, Med20
